microRNA set: mitotic cell cycle (GO:0000278)
Species: Mus musculus
Database: miEAA, GO Annotations indirect mature

microRNAs (142):
- mmu-let-7a-5p
- mmu-let-7b-5p
- mmu-let-7c-5p
- mmu-let-7d-5p
- mmu-let-7e-5p
- mmu-let-7f-5p
- mmu-let-7g-5p
- mmu-let-7i-5p
- mmu-miR-106a-5p
- mmu-miR-10a-5p
- mmu-miR-10b-5p
- mmu-miR-1187
- mmu-miR-1192
- mmu-miR-1195
- mmu-miR-1199-5p
- mmu-miR-124-3p
- mmu-miR-125a-3p
- mmu-miR-125a-5p
- mmu-miR-126a-5p
- mmu-miR-132-3p
- mmu-miR-135a-2-3p
- mmu-miR-135a-5p
- mmu-miR-136-5p
- mmu-miR-138-5p
- mmu-miR-139-5p
- mmu-miR-149-5p
- mmu-miR-150-5p
- mmu-miR-153-3p
- mmu-miR-155-5p
- mmu-miR-15a-5p
- mmu-miR-16-5p
- mmu-miR-17-5p
- mmu-miR-181a-5p
- mmu-miR-1839-5p
- mmu-miR-185-5p
- mmu-miR-1896
- mmu-miR-1904
- mmu-miR-1928
- mmu-miR-1933-3p
- mmu-miR-1943-5p
- mmu-miR-1946a
- mmu-miR-1946b
- mmu-miR-1954
- mmu-miR-195a-5p
- mmu-miR-1961
- mmu-miR-19b-3p
- mmu-miR-1a-3p
- mmu-miR-200b-3p
- mmu-miR-204-5p
- mmu-miR-20a-5p
- mmu-miR-210-3p
- mmu-miR-212-3p
- mmu-miR-221-3p
- mmu-miR-222-3p
- mmu-miR-24-3p
- mmu-miR-26a-5p
- mmu-miR-27a-3p
- mmu-miR-27b-3p
- mmu-miR-290a-5p
- mmu-miR-292a-5p
- mmu-miR-297a-5p
- mmu-miR-298-5p
- mmu-miR-301b-3p
- mmu-miR-3059-5p
- mmu-miR-3065-5p
- mmu-miR-3074-2-3p
- mmu-miR-3078-5p
- mmu-miR-3079-5p
- mmu-miR-3082-5p
- mmu-miR-3089-5p
- mmu-miR-3098-3p
- mmu-miR-30e-5p
- mmu-miR-31-5p
- mmu-miR-3105-3p
- mmu-miR-3105-5p
- mmu-miR-3106-5p
- mmu-miR-323-3p
- mmu-miR-324-3p
- mmu-miR-329-3p
- mmu-miR-335-3p
- mmu-miR-339-5p
- mmu-miR-340-5p
- mmu-miR-3473a
- mmu-miR-3473c
- mmu-miR-3473d
- mmu-miR-34a-5p
- mmu-miR-34b-5p
- mmu-miR-3572-3p
- mmu-miR-362-3p
- mmu-miR-362-5p
- mmu-miR-363-5p
- mmu-miR-425-5p
- mmu-miR-429-3p
- mmu-miR-431-5p
- mmu-miR-449a-5p
- mmu-miR-451a
- mmu-miR-466a-5p
- mmu-miR-466d-5p
- mmu-miR-466e-5p
- mmu-miR-466f-3p
- mmu-miR-466i-3p
- mmu-miR-466i-5p
- mmu-miR-466k
- mmu-miR-466l-5p
- mmu-miR-466m-3p
- mmu-miR-466o-3p
- mmu-miR-466p-5p
- mmu-miR-466q
- mmu-miR-467f
- mmu-miR-495-3p
- mmu-miR-497a-5p
- mmu-miR-503-5p
- mmu-miR-5101
- mmu-miR-5119
- mmu-miR-5123
- mmu-miR-5135
- mmu-miR-541-5p
- mmu-miR-544-5p
- mmu-miR-546
- mmu-miR-665-3p
- mmu-miR-667-3p
- mmu-miR-669c-3p
- mmu-miR-669e-5p
- mmu-miR-669f-3p
- mmu-miR-671-5p
- mmu-miR-673-5p
- mmu-miR-674-5p
- mmu-miR-677-5p
- mmu-miR-694
- mmu-miR-706
- mmu-miR-709
- mmu-miR-758-3p
- mmu-miR-759
- mmu-miR-7b-5p
- mmu-miR-804
- mmu-miR-875-3p
- mmu-miR-876-5p
- mmu-miR-882
- mmu-miR-883a-3p
- mmu-miR-883b-3p
- mmu-miR-9-5p
- mmu-miR-98-5p
